Organism: Bos taurus
Source: Gene Ontology annotations
Aspect: molecular function
Evidence codes: IEA electronic annotation; ISS sequence or structural similarity

Genes annotated directly (1):
- ELAC1: enables, ISS; IEA

Further genes annotated to more specific terms (17):
- Bos taurus (cattle) Nuclear RNase P (ENSBTAG00000044337.3)
- Bos taurus (cattle) Nuclear RNase P (ENSBTAG00000044427.2)
- Bos taurus (cattle) Nuclear RNase P (ENSBTAG00000044600.2)
- Bos taurus (cattle) Nuclear RNase P (ENSBTAG00000045394.3, ENSBTAG00000048405.2)
- Bos taurus (cattle) Nuclear RNase P (ENSBTAG00000063290.1)
- ELAC2
- POP1
- POP4
- POP5
- PPARG (peroxisome proliferator activated receptor gamma)
- PRORP (protein only RNase P catalytic subunit)
- RPP21
- RPP25
- RPP30
- RPP38
- RPP40
- TSEN34 (tRNA splicing endonuclease subunit 34)

GO term: tRNA-specific ribonuclease activity
Catalysis of the hydrolysis of phosphodiester bonds in tRNA molecules.
Identifier: GO:0004549
Synonyms: tRNA-specific RNase activity
Parent terms: is a RNA nuclease activity; is a catalytic activity, acting on a tRNA
Child terms with annotated genes: tRNA-intron lyase activity (2); ribonuclease P activity (14); 3'-tRNA processing endoribonuclease activity (2)
